Organism: Mus musculus
Source: Gene Ontology annotations
Aspect: cellular component
Evidence codes: IEA electronic annotation; ISO sequence orthology; ISS sequence or structural similarity

Genes annotated directly (1):
- Donson (downstream neighbor of SON): part of, ISS; IEA; ISO

Further genes annotated to more specific terms (23):
- Pold2 (polymerase (DNA directed), delta 2, regulatory subunit)
- Xpa (xeroderma pigmentosum, complementation group A)
- E2f6 (E2F transcription factor 6)
- Pold1 (polymerase (DNA directed), delta 1, catalytic subunit)
- Pold3 (polymerase (DNA-directed), delta 3, accessory subunit)
- Pola1 (polymerase (DNA directed), alpha 1)
- Rpa1 (replication protein A1)
- Helb (helicase (DNA) B)
- Cdc5lrt9 (cell division cycle 5 like, retrotransposed 9)
- Pold4 (polymerase (DNA-directed), delta 4)
- Tonsl (tonsoku-like, DNA repair protein)
- Bcas2 (BCAS2 pre-mRNA processing factor)
- Pola2 (polymerase (DNA directed), alpha 2)
- Prpf19 (pre-mRNA processing factor 19)
- Prim1 (DNA primase, p49 subunit)
- Rpa3 (replication protein A3)
- Prim2 (DNA primase, p58 subunit)
- Ercc5 (excision repair cross-complementing rodent repair deficiency, complementation group 5)
- Smarcal1 (SNF2 related chromatin remodeling ATPase like 1)
- Plrg1 (pleiotropic regulator 1)
- Cdc5l (cell division cycle 5-like)
- Cdc5lrt8 (cell division cycle 5 like, retrotransposed 8)
- Rpa2 (replication protein A2)

GO term: replisome
A multi-component enzymatic machine at the replication fork which mediates DNA replication. Includes DNA primase, one or more DNA polymerases, DNA helicases, and other proteins.
Identifier: GO:0030894
Parent terms: is a protein-DNA complex; part of replication fork
Child terms with annotated genes: nuclear replisome (23)
